Organism: Homo sapiens
Source: miEAA, miRWalk GO mature

microRNAs (16):
- hsa-miR-17-5p
- hsa-miR-30a-5p
- hsa-miR-18a-5p
- hsa-miR-30a-3p
- hsa-miR-19a-3p
- hsa-miR-20a-5p
- hsa-miR-16-2-3p
- hsa-let-7d-5p
- hsa-let-7a-5p
- hsa-let-7b-5p
- hsa-miR-1-3p
- hsa-miR-98-5p
- hsa-miR-92a-3p
- hsa-miR-335-5p
- hsa-miR-132-3p
- hsa-miR-155-5p

microRNA set: GO0003417 growth plate cartilage development
